Organism: Homo sapiens
Source: GenCC gene-disease validity submissions

Genes (1):
- ARR3 (arrestin 3): moderate (x-linked, Ambry Genetics); strong (x-linked, Labcorp Genetics (formerly Invitae)) PMID:27829781 PMID:32215939

Disease: myopia 26, X-linked, female-limited
Identifier: MONDO:0049221
